PMC8321895-41375 2020 779 MOESM4 ESM.xlsx-marker genes-TLX1 TLX1
Homo sapiens, Enrichr library Rummagene transcription factors

Study: PMC8321895
Set type: gene sets mined from supplementary tables of open-access papers
Resource: https://rummagene.com/

Genes (34):
- GLI3 (GLI family zinc finger 3)
- LRP11 (LDL receptor related protein 11)
- USP1 (ubiquitin specific peptidase 1)
- RAI14 (retinoic acid induced 14)
- MSRB3 (methionine sulfoxide reductase B3)
- SLC2A13 (solute carrier family 2 member 13)
- SETBP1 (SET binding protein 1)
- ECRG4 (ECRG4 augurin precursor)
- ZNF367 (zinc finger protein 367)
- SCG2 (secretogranin II)
- JPH1 (junctophilin 1)
- CCR4 (C-C motif chemokine receptor 4)
- KCNK12 (potassium two pore domain channel subfamily K member 12)
- PTPRF (protein tyrosine phosphatase receptor type F)
- TP73 (tumor protein p73)
- CCDC141 (coiled-coil domain containing 141)
- CFTR (CF transmembrane conductance regulator)
- TMEM131L (transmembrane 131 like)
- BMPR1B (bone morphogenetic protein receptor type 1B)
- TTN (titin)
- USP54 (ubiquitin specific peptidase 54)
- CPB2 (carboxypeptidase B2)
- SGO2 (shugoshin 2)
- OR13A1 (olfactory receptor family 13 subfamily A member 1)
- FRZB (frizzled related protein)
- EMB (embigin)
- ARHGEF26 (Rho guanine nucleotide exchange factor 26)
- TLX1 (T cell leukemia homeobox 1)
- SLC25A24 (solute carrier family 25 member 24)
- MYLK (myosin light chain kinase)
- ODAD2 (outer dynein arm docking complex subunit 2)
- MYO1H (myosin IH)
- FBXL7 (F-box and leucine rich repeat protein 7)
- EXOC4 (exocyst complex component 4)
